Set: SLR20
Species: Homo sapiens
Database: Harmonizome dataset DepMap CRISPR Gene Dependency
Description: cell line derived from kidney (Cancer Cell Line Encyclopedia)
Link: https://depmap.org/portal/cell_line/ACH-000127
Set type: cell line
Association: gene-cell line associations by sensitivity of cell line to gene knockdown
Measurement: relative cell proliferation

Genes (351):
SIRT1, SCN4A, NSD1, PIH1D1, ITGAD, TLCD3A, ELOVL6, HRAS, LDAF1, KIF2A, EPG5, TRIM33, XYLT1, PARVG, SPRY4, SULT1A2, TGIF2, RNF19A, NTRK3, AGPAT2, STX7, HDLBP, SREBF2, ACSM5, DNAJC21,
SLC7A6, TMEM41A, SPRED1, RBBP7, CYP4F2, SCP2, SERTAD1, OSBPL9, AGO2, ATP6V0A1, PGRMC2, KATNIP, SRPK1, RAB3GAP2, UMOD, SLC35E1, SELENOI, DDHD1, SCNN1G, UBAC1, TENT4A, AQP5, TFG, RIC8A, TBC1D20,
AMFR, CYGB, TRIM56, SPRING1, RNASEH2B, OTOA, ZNF727, ACTL10, DUSP1, MORF4L2, KRT14, ATG9A, CREBBP, IQCK, ALG6, ATPAF2, LAP3, NF1, RGL3, TRIM11, CNOT4, GLUL, MESD, DIRAS1, FCHO2,
TAX1BP3, SLC45A2, CTRL, AP4M1, GTPBP10, RHBDF2, TMCO6, MRGPRX1, RAB3GAP1, ATP2B1, OR2M5, ATG101, GFM2, KDM1A, MAMSTR, HEXA, ZNF479, FNDC8, PDXDC1, MTIF3, LRFN1, SIMC1, CFAP119, THUMPD1, JSRP1,
CFAP410, NR1H2, USP31, MYL11, MRRF, RAPGEF6, CIMAP3, ASB14, MR1, GNG8, DCPS, DPH5, RNF157, TFB1M, SFRP4, FZR1, KRABD5, SLC11A2, ATG13, MTFMT, OR2Z1, ROGDI, GSG1L, LIPT1, DNAJC2,
ORAI3, GPRC5B, MDH2, PABPN1L, PTCHD4, DOLPP1, TRPM4, HDGF, GTPBP8, OSBPL8, ZNF853, ATP8B3, KDM4B, IFITM10, OR2H2, AP4B1, PYY, VPS36, TFPT, CERT1, ZNF225, PIEZO1, MNT, NPFFR1, RNASEH2A,
RBM18, OR13C2, WDFY3, LRRC52, SHROOM4, MIP, PAK2, COX19, WDR4, SCAF4, POLE4, GRAMD4, RNASEH2C, MOB3A, MTSS2, GALR2, MSL3, ZNF589, UBE2G2, POC1A, ANKRD52, ALG8, OR51S1, MRPL22, OR6S1,
TXNDC17, CBL, PRUNE1, OR10A2, STEAP3, CDC50A, LIME1, CCP110, EXOC4, TMEM238, NDUFS7, GATB, LY6G5B, IFI6, RIT2, LUC7L2, CHTOP, PAN2, EVPLL, POLG, STOX1, MTG1, EMC2, OR6Y1, C19orf25,
CSK, TMTC2, EZH1, MANEAL, PITRM1, NDUFV2, RASA4B, ATXN7L3, MAZ, ALX3, FTMT, UFSP2, COL5A3, IFT27, ARHGEF1, IL27, CLPSL1, CNOT11, MGAT1, PPM1N, PHETA2, ELF2, SLC26A11, CERS2, TAF11,
CA5A, ELMO2, FARP1, PLEKHO1, OR4A5, CSNK2A1, ZNF124, RS1, SLC25A4, IBA57, FRRS1L, LCMT1, STYXL1, LAT, DHX29, MT1H, TMEM235, NME6, SREBF1, RB1CC1, GGA3, TADA1, EDRF1, TRIM62, CAPS2,
ALDH9A1, A3GALT2, RNF11, BCAP31, ZNF764, CHST5, STC2, CD79B, CYB5B, RFX2, KRT40, C6orf52, ESM1, DEFB112, KPNA2, TMEM242, HEATR3, DCC, PET100, NDUFA10, ACSL4, PHIP, YME1L1, RAB18, DPH1,
CREBL2, HORMAD1, ZBTB10, RHEBL1, RCOR1, ZNF317, TMEM87B, MAVS, MGAT5B, TRMT10A, DNAH1, RIF1, DLD, RASGEF1A, PCDHGA3, MEOX1, PER3, SREK1, TMED1, ACSL3, MMGT1, CNN2, ROM1, PEX19, FCN3,
PELI1, OSBPL11, CYP4F12, RSU1, SHPK, TRMT61A, TMEM170A, ZNF320, ARHGEF7, NMNAT1, RPS6KB2, SCYL2, SUPT20H, SEC62, BCL7C, SPHKAP, PRSS36, TEAD1, MTERF4, MYO1A, HTR3A, PLEKHA4, SLC7A5, TRUB2, NDUFB2,
SACK1F, HARS2, SNTA1, GDF2, DCAF16, NDUFV1, APTX, HEMK2, ST6GALNAC1, VEZT, PPP1CC, KIR3DL1, ZNF398, SLC66A2, HIRIP3, DCLK2, CSF1, POLE3, KCNJ16, TADA2B, CHIA, TTC9C, STK11, HOXA9, PCM1,
TMEM52B
